# abnormal midgut morphology

Organism: Mus musculus
Source: Mouse Genome Informatics, Mammalian Phenotype annotations of single-gene genotypes

any structural anomaly of the portion of the embryonic gut between the foregut and the hindgut, which originally is open to the yolk sac

Genes whose perturbation gives this phenotype (4):
- Wnt5a (WNT family member 5A): Wnt5a<tm1Amc>/Wnt5a<tm1Amc> PMID:24091014
- Sox17 (SRY (sex determining region Y)-box 17): Sox17<tm1Ysk>/Sox17<tm1Ysk> PMID:11973269
- Dnah5 (dynein, axonemal, heavy chain 5): Dnah5<b2b2451Clo>/Dnah5<b2b2451Clo>
- Rdh10 (retinol dehydrogenase 10 (all-trans)): Rdh10<trex>/Rdh10<trex> PMID:17473173

Further genes annotated to more specific terms (3):
Foxf1 Furin Runx1t1

Identifier: MP:0009705
Synonyms: midgut abnormalities
Parent terms: is a abnormal digestive system development
Child terms with annotated genes: absent midgut (3)
